# Coccidioidomycosis

Organism: Homo sapiens
Source: Human Phenotype Ontology gene annotations

Infection by a Coccidioides species fungus. These are dimorphic, soil-dwelling, fungi known to cause a broad spectrum of disease, ranging from a mild febrile illness to severe pulmonary manifestations or disseminated disease. The genus Coccidioides is comprised of two genetically distinct species: Coccidioides immitis and C. posadasii.

Genes with this phenotype in their diseases (2):
- IL12RB1 (interleukin 12 receptor subunit beta 1): Mendelian susceptibility to mycobacterial diseases due to complete IL12RB1 deficiency (ORPHA:319552, very rare)
- STAT1 (signal transducer and activator of transcription 1): autoimmune enteropathy and endocrinopathy - susceptibility to chronic infections syndrome (OMIM:614162, 2/5)

Identifier: HP:0032249
Synonyms: Valley fever
Parent terms: is a Opportunistic fungal infection
